# SLC38A10

Organism: Homo sapiens
Source: miEAA, NPInter precursor

microRNAs (3):
hsa-mir-24-1, hsa-mir-6807, hsa-mir-6838
